Transcription factor: GSX1 (GS homeobox 1)
Species: Homo sapiens
Database: ChEA3 tissue library, all tissues
Content: genes co-expressed with the factor in samples of this tissue

Co-expressed genes (300):
AC255093.2, DPRXP1, NKX2-1, RPL39P34, RP11-433O3.1, SFTA3, MACROH2A2, DHX40, RP11-350O14.18, GS1-44D20.1, DLX2, RP11-160C18.2, HNRNPCP6, DLL1, GRM2, RP11-266L9.4, RP11-162G10.1, SNX19P3, MKRN3, LOXL3, RP11-396M11.1, DUX4L37, PSPC1P2, DUX4L26, SNX19P2,
ZNF594, UBQLN2, SMUG1, RP3-425C14.6, RP11-134K13.2, GAPDHP76, BCLAF1P2, ZNF461, FTLP1, RSU1P1, TRPC4AP, PCDHB2, TEKT3, RP11-335F8.2, RP11-288G3.4, NOS1AP, EXD2, NR2E1, NRXN3, TOMM20P4, ZNF525, FOSL1P1, RP11-613M10.8, CPT1C, FLYWCH2,
MRFAP1L1, ASCL1, TOR1B, ZNF862, MEST, SLC25A22, KLHDC4, AC073065.3, ST13P5, HNRNPDLP2, PPIAL4E, ATRIP, GOLGA2P2Y, GPR12, CYP2D7, HDGFP1, ALKAL2, ST13P6, VPS45, GPRIN1, HMGN2P25, ZBTB24, RP11-60C6.5, RP11-16E18.1, VEZT,
RP1-101G11.2, GABRA5, RP11-706O15.8, DUX4L9, TMTC2, ZNF41, LANCL2, ANKRD6, FSD1L, TLE6, TH, TMEM198, ANKRD18EP, RPL12P24, TMSB10P2, CTD-2315A10.1, GALNT8, NRM, RP11-561C5.4, FBXO21, HSPD1P16, MED16, GALNTL6, RP11-927P21.7, MS4A5,
GOT2P2, PPIAL4A, DXO, EIF4BP3, ZSCAN1, TUB, CENPV, RP11-281J9.1, SMARCB1, TSNARE1, CNTFR, RP11-356M20.2, ATG16L1, HMGCR, ZNF85, HSD11B1L, NBPF3, BRI3P1, FAM169A, RP11-386G11.11, AC022182.2, RP11-214N15.5, CLDND2, IPO7P2, RP11-158N24.1,
COX8C, AGPAT4, ZNF518A, RP11-108B14.4, ILF2P1, ST13P11, KLHL13, ZIK1, TRIM68, FXYD6, GPHN, RP11-416L21.1, INVS, EEF1A1P34, CYP2AB1P, TIMM29, NCAN, C1QL1, GATB, MAPK7, PCDHB17P, SH2D7, PSPC1P1, SUPT20HL1, FZD3,
B3GLCT, KLHDC8A, GOT2P3, RP11-424C20.2, FBXO16, CDK5, HMGB1P16, ADGRB1, KIAA1958, OBP2A, HSPE1P2, ASAH2B, DUX4L50, RPL17, ZNF211, HOXB1, SMN2, GNG5, PSMC4, HMGB1P14, CTD-2503O16.1, AC009963.3, ZNF184, KLHL25, MAPKBP1,
FRMD8P1, CFAP61, IFT122, POLR3B, RP11-730A19.9, RADX, USP30, TLK2P1, RAD50, SLC16A9, CNN3, RP11-415K20.1, ILKAP, MORF4L2, UBE2SP2, LYPD1, RP11-536C10.1, LRRC26, PLEKHM3, FAAP100, RP11-337A23.5, ZNF219, IMPACT, MBIP, RP11-101E3.5,
NRDE2, CADM1, RIC3, AP000662.9, HNRNPA1P22, ZBED6, RAB40C, AC087163.2, DBIL5P2, HES2, RP11-69M1.3, GRIPAP1, GRIK3, TRIM39-RPP21, DNAJC8, LRRC24, SPATA1, PGAP4, EIF5, RP11-350D17.3, RPL38P3, DDX28, RPSAP20, BCAN, PPIAP14,
GLE1, PTH2R, RP11-458F8.1, SMOC1, TUBB2BP1, RP11-763B22.3, STRAP, DCLK2, CRMP1, IVNS1ABP, YWHAQ, EEF1GP3, ASAH2, RP11-392O18.2, UTP23, PAFAH1B3, KCNIP3, SDCBPP3, RP11-585F1.6, ACAT2, TSSC4, CCDC200, MAML3, GOLGA8DP, SLC25A11,
OR7A17, RP11-927P21.5, PPIAP32, RP11-490D19.8, GGT3P, PPP2R3C, PUF60, HINT1P1, PCDHB3, RP11-956A19.1, AC005752.10, HSPE1P8, NUDT11, CCDC181, HMGCLL1, WBP1, RPS3AP30, DDX5, AL132640.1, DCAKD, APOOP5, RPL15P21, SLC2A8, SMARCE1, CASTOR3P,
CTD-2545G14.7, MAGEH1, CHCHD6, ACTG1P11, ACTG1P2, PRAF2, DYNC1I2, SHTN1, SYBU, BLCAP, CLASP1, COX10, RPP25L, LINC02210, ADGRV1, RPS27P14, FANCL, GSTA4, RP11-124L9.1, PANK4, AC009414.1, PIERCE2, AP000357.4, GLYCTK, RP11-203I2.2
